Organism: Homo sapiens
Source: ChEA3 tissue library, skin
Content: genes co-expressed with the factor in samples of this tissue

Co-expressed genes (300):
COL4A1, RGS4, COL4A2, FOXL1, TAGLN, CCN2, SPARC, LOXL2, FOXS1, TNFRSF10D, SERPINE1, AFAP1, TGFB2, FERMT2, ACTG2, ANKRD1, ZNF469, TPM1, CNN1, INHBA, PLOD1, SPOCD1, ADAM19, COL11A1, GATA2,
PAPPA, ITGA11, CALD1, CHSY3, PXDN, ADAMTS12, GALNT10, MYOCD, PLXNA3, IKBIP, CSRP1, LIF, COL5A1, FN1, NTN4, IGFBP7, GLIPR1, SYNJ2, COL5A2, TPM2, CDH2, LDHAP7, PDLIM7, EDIL3, BTN2A1,
DRP2, SMURF2, SPDL1, CREB3L1, MARCHF4, P3H1, COL13A1, FSCN2, POSTN, S100A5, ITGA5, CKAP4, MICAL2, BMP1, OXTR, ID3, SDC2, ACAN, RTL8C, CRIM1, ICAM1, NEXN, SH3RF1, MLLT11, PLEKHG2,
SYDE1, LMO7, LASP1, LOX, SERPINH1, CHRNA10, LDHAP3, FBN1, LRRC17, NAV1, MYL4, ACTA2, CCDC190, ENC1, ADAMTS7P1, TGFB1I1, C12orf75, MAP2K3, P3H4, COL8A1, NHERF2, DCBLD1, FKBP10, DAP, MYL9,
BARX1, ACTN1, CAVIN1, MGLL, ATOSB, COTL1, CHST14, JPH2, CTPS1, NACC2, C11orf24, VWA8P1, PARVA, VCL, KCTD20, WSB2, TRAM2, FKBP14, CCL2, ZYX, MSS51, RP11-552E4.3, HCN2, MXRA7, CDH11,
MTCO1P27, POFUT2, PPP1R18, BCAR1, LTBP1, PLAUR, SEPTIN11, PEAR1, RUSC2, PPP1R14A, ADAMTSL1, RP11-815I9.5, EVA1A, TCEAL3, SPHK1, PATE3, MYMK, ANKRD52, MAGED1, TUBB6, TGFB1, HIGD1AP1, PKD2, FLNC, RCAN1,
HMGB1P19, FGF1, NPPB, SPRED3, RHOC, NTM, SNRPGP9, DOK1, TMEM62, SLC16A3, TMEM151A, MSRB3, ZNF286B, NGF, CCN1, ANXA6, STC2, FGF5, ARSJ, RAI14, DNAJB4, FSTL1, CRYZP1, TSLIG3A, LOXL3,
RGS3, RGMB, FAM171A1, BGN, DPF3, RCN3, MAB21L2, CYP4A22, UBE2SP2, LRRC74BNL, IL17B, SHISA3, SEC24D, NDUFA5P11, SAMD14, THAP3, AC004920.2, CERCAM, RP11-544O24.2, PSMC3, UBE2SP1, MYOD1, MAP3K7CL, DENND5A, MYBL1,
FAM156A, FHOD1, DAPK3, DMWD, BPGM, PLIN3, DLGAP4, FLT1, CDC42EP3, LOXL1, SCUBE3, LY6G5B, TUBB3, UCHL1, SLC39A13, AVEN, F2RL2, DLC1, P4HA1, FGFRL1, GREM1, PLEKHO1, MYL12A, TBL2, DACT1,
MAP1A, TGFBI, TSPAN5, FARSA, F2R, SCHIP1, FZD2, SMAD7, SCARF2, SLC35E4, AC019181.3, ADAMTS6, RFLNB, COL5A3, RPL39P38, HM13, RP11-640N20.1, LARP6, RPL9P3, ATP8B1, EXT1, AC006335.11, CXXC5, SMAD3, NID2,
AGBL3, FOSL1, LIMS2, B3GALT6, EFEMP2, SLC20A1, ARHGEF17, MYL6, EHD1, NKIRAS2, SPEG, P3H3, RASA3, SH2B3, OR5B19P, PRKCA, CH17-39B16.1, KLF2, AMPD2, HAPLN1, NCKAP5L, EIF5A2, ATOH8, INPP5A, FKRP,
DMPK, UBFD1, HOXB2, BIRC2, AC011290.5, AMOTL2, FRMD4A, LMOD1, FMN2, UGDH, CALU, MCFD2, ETV3L, FKBP11, QSOX1, GNAI2, SEMA7A, DIAPH3, FRMD6, IQCJ-SCHIP1, RP1-130L23.1, CTIF, DDA1, PDE1C, LDHAP4

Transcription factor: FOXC2 (forkhead box C2)
